exanthem
Mus musculus, Alliance of Genome Resources disease annotations

A skin disease that is characterized by a rash that results from a variety of causes including bacteria, viruses, toxins, drugs and autoimmune disorders.

Identifier: DOID:0050486
Synonyms: exanthema; rash; skin rash
Parent terms: is a skin disease
Child terms with annotated genes: viral exanthem (1)
Evidence codes: IEA electronic annotation

Associated genes (2):
- Ccl20 (C-C motif chemokine ligand 20): marker via orthology, IEA based on CCL20 (Hsa)
- Ccr6 (C-C motif chemokine receptor 6): marker via orthology, IEA based on CCR6 (Hsa)

Further genes annotated to more specific terms (1):
Cdkn2b
